Organism: Homo sapiens
Source: ChEA3 tissue library, heart
Content: genes co-expressed with the factor in samples of this tissue

Co-expressed genes (299):
FRMD6, FAM167A, RALA, DIAPH3, SLC31A1, SLC7A5, ZFHX2, TULP3, SLC29A3, SLC7A11, SESN2, ETV5, SPRED3, NIPA2, RAB36, FMN2, SERPINE1, ADM2, CTPS1, UCHL1, ARL4C, RAB39B, TOR1A, SRM, ZFP69B,
CYP2F2P, CARS1, GARS1, SHBG, SLFNL1, ARF4, ALG3, SLC3A2, MYH16, ULBP1, ELAPOR2, E2F3, PCK2, RTN4, GBA1LP, TNFRSF10B, DKK1, S100A11, SERPINB8, SH3BGRL3, XPOT, TLCD3A, ITGA2, SLC16A13, TNFRSF10D,
WDR53, HSF2BP, FICD, GLI2, CACNG8, NRBF2, KMT5A, TRIB3, PANX2, DPAGT1, KCTD8, YARS1, FST, RGS7, MICAL2, SLC7A1, PXDN, RABIF, TM2D2, MTHFD2, RPL13AP20, ZNF804A, PTP4A1, AC008522.1, PI4K2A,
CHIC2, LRRC8D, FNDC8, USP14, ZNF425, SYT1, ENC1, TPI1P2, STAC, ESYT1, ETV7, MYH9, TP53I11, GCKR, ARF3, PPP1R10, CLIP3, PSAT1, SH3BP4, NRP2, ELOVL4, MYO1D, TIGAR, SERINC2, DYNLL1,
SH3RF1, MARS1, SPATA9, KRT18, INA, PSMD4P1, RAN, EMC7, CCN2, TPBG, SLC38A12, SLBP, CDK7, BUD31, PIANP, TOMM34, SLC1A5, TMEM14A, ATP8B1, CENPS, CPPED1, PSTK, NIP7, DCLRE1B, CABCOCO1,
C11orf24, ABCA4, ATP1B3, EDA2R, TRIAP1, FOXL2, TNFRSF10C, XPO6, FAM24B, SHMT2, TPM4, MED10, RHOA, TBX19, ANXA1, RNF182, MTX1LP, MAP1LC3B2, ARPC3, KCTD5, PLCXD2, MTHFD1L, PRAG1, GAR1, CCDC137,
GPR179, APMAP, CYP24A1, CTAGE1, SLC25A17, EXT1, PAWR, TATDN2P2, CDKN2A, CTH, AMIGO2, GBX2, ANO10, ADTRP, ANXA2, ARSB, RAI14, DUSP12, AJUBA, RP11-690I21.1, RPL29P19, RND3, PLAC8L1, LYPD6B, ARMC9,
ZSWIM6, PPP1R18, RP11-339B21.8, TMBIM6, SIGMAR1, GLA, SARS1, APTX, SCD, ALG1L6P, RNF41, AIRIM, UTP25, SLC35B4, KCTD10, RPL26L1, COL8A1, IL1A, RPN2, DAW1, FOXF2, DAGLB, RPL23P2, DDAH1, LANCL2,
CKAP4, ZPLD1, DBIL5P, CSGALNACT2, TLCD1, RP11-697E2.7, PSG5, BRPF3, ANXA5, RP11-567G24.1, DYNLT2B, SPRING1, CAMK2N2, ALG1L13P, RGS4, ALG8, MYEOV, FANK1, GBA1, OCRL, TGFB2, TMEM171, CHAMP1, SCAMP2, GALNT7,
KCTD4, SPAG1, CAP1, DDX20, CMKLR2, PCDH10, TCTN3, INHBE, STX1A, PMS2P10, REEP4, DDB2, RAB5C, GTF2IP23, AQP11, CFAP300, ISG20L2, ACTN4, TXNDC5, MTMR2, YWHAZ, SRPRB, TMEM268, INHBC, ASPHD2,
PVR, TOX2, RP4-740C4.5, TPGS2, KISS1, BST1, PABPC1, AC004837.3, POLR3C, RAB8A, G6PC3, MATN3, MPZL1, RP11-302B13.5, DCAF4, GDF6, GOLGA7, GLIPR1, TMEM208, ZNF473, AP2S1, P4HA3, GDF15, ELOF1, CAPN2,
STK32B, CREB3L1, ERG28, LTB4R, CCN1, OTUB2, DRP2, CSMD2, GDNF, SLC30A1, MOK, ACOT7, RP11-163O19.8, PDIA5, DDX47, CLP1, ALG1, ADAMTS12, PIP5K1A, RPL24P8, CALU, ERN1, PRAF2, BMP4

Transcription factor: NHLH1 (nescient helix-loop-helix 1)
